Hydrocephaly MP:0001891
Mus musculus, Enrichr library MGI Mammalian Phenotype Level 4 2024

Set type: genes associated with a phenotype
Resource: http://www.informatics.jax.org/

Genes (176):
Adamts20, Adgb, Adgra2, Ak7, Apaf1, Apob, Arb2a, Arhgef15, Arid1b, Arl6, Arl5c, Asah1, B3glct, B4gat1, Bbs1, Bhlha9, Bicd2, Cabp4, Casp3, Casp9, Cc2d2a, Ccdc39, Ccdc40, Ccdc85c, Ccno,
Cdon, Celsr1, Cep55, Cetn2, Cfap206, Cfap43, Cfap45, Cfap57, Cfap70, Chd7, Chsy1, Cilk1, Clxn, Cnpy4, Col10a1, Col18a1, Cwh43, Dlg5, Dnaaf2, Dnaaf4, Dnah5, Dnai1, Dnali1, Dnm2, Drc1,
Drc2, Drc4, Dscam, Egfl8, Eml1, Fbxl3, Fgf15, Fkrp, Foxc1, Foxj1, Frem2, Gdf6, Gdf7, Gldc, Gli2, Gli3, Cycs, Gmnc, Golga1, Gtf2ird1, Hnrnph2, Hoatz, Hsd17b2, Hydin, Ift172,
Ift56, Il20rb, Itgav, Itgb8, Ivl, Jam3, Jhy, Katnip, Kcng4, Kif27, Kif3a, Kif6, Kif7, L1cam, Lbr, Llgl1, Lmx1a, Lrrcc1, Marcksl1, Pcm1, Mboat7, Mcidas, Mks1, Mns1, Mpv17l2,
Msi1, Msx1, Mtf2, Myh10, Myo9a, Naa10, Nampt, Napa, Ncoa1, Nfia, Nfix, Nherf1, Ninj1, Nme5, Nme7, Notch3, Nr2e1, Nrp2, Odad2, Odad4, Ophn1, Pdcd6ip, Pfdn1, Pfdn5, Phip,
Pigu, Polrmt, Pomgnt1, Pomk, Pkd1, Prmt3, Psen2, Rabgap1, Rad50, Rfx4, Rnd3, Rpl31, Rsph9, Scn8a, Scube1, Slc39a4, Slc7a7, Smurf2, Socs7, Sox21, Spag17, Spag6, Spast, Spred1, Srgap3,
Stk36, Stra6, Suz12, Syt9, Tgif1, Tinf2, Tmed10, Tnks, TP53BP2, Tpbg, Trabd2b, Trip6, Trp73, Ttbk2, Tubb2b, Tubb4b, Ulk4, Usp18, Vac14, Vav2, Wdr11, Wnt1, Wnt10b, Zdhhc3, Zic5,
Zmynd10
